Organism: Homo sapiens
Source: miEAA, miRPathDB GO Biological process mature

microRNAs (17):
hsa-miR-29b-3p, hsa-miR-541-5p, hsa-miR-483-3p, hsa-miR-1255a, hsa-miR-326, hsa-miR-1255b-5p, hsa-miR-181a-5p, hsa-miR-429, hsa-miR-126-3p, hsa-miR-200b-3p, hsa-miR-29c-3p, hsa-miR-146a-5p, hsa-miR-224-5p, hsa-miR-29b-1-5p, hsa-miR-200c-3p, hsa-miR-135a-5p, hsa-miR-29a-3p

microRNA set: positive regulation of Ras protein signal transduction
